Gene set: abnormal cell proliferation
Species: Mus musculus (genes given as human orthologs)
Database: Harmonizome dataset MPO Gene-Phenotype Associations
Description: anomaly in the ability of the a cell population to undergo expansion by cell division (Mammalian Phenotype Ontology, MP_0000350)
Link: http://www.informatics.jax.org/searches/Phat.cgi?id=MP:0000350
Set type: phenotype
Association: gene-phenotype associations from phenotyping studies of knockout mice
Measurement: association by various assays depending on phenotype

Genes (648):
A1CF A4GNT AATF ABL1 ACP1 ADAM17 ADRA2B AEBP1 AGER AGR2 AHCTF1 AIFM2 AIRE ALMS1 AMBRA1 APAF1 APC APEX2 ARHGAP1 ASCL1 ASXL1 ATF4 ATF6 ATM ATMIN
ATOH1 B3GNT6 BAG6 BARX1 BBS1 BCL2 BIRC6 BMP8B BMPR1A BMPR1B BPTF BRAF BRCA1 BRCA2 BRD2 BTRC BUB1 C1QBP C3 CACFD1 CACYBP CADM1 CALCRL CAV1 CBX2
CBX7 CCN2 CCNDBP1 CCNE1 CCNF CCR2 CD151 CD247 CD28 CD34 CD44 CD74 CDC20 CDC25A CDC45 CDC73 CDK11A CDK2 CDK5RAP2 CDK7 CDKN1A CDKN1B CDKN2A CDKN2B CDON
CDX2 CEBPA CEBPB CEBPD CEND1 CENPE CERT1 CFL1 CHD7 CHEK1 CHI3L1 CHORDC1 CHST14 CHUK CIB1 CIRBP CIT CLDN15 CLDN4 CLPP CNR1 CNTF COL1A1 COMMD3-BMI1 COPS2
COPS5 COPS8 COQ7 CRH CRIPTO CRLF2 CRMP1 CSPG4 CST6 CTC1 CTNNB1 CTNND1 CTSV CUL4A CUL4B CUX2 CXADR CXCL10 CYLD DAB2 DAGLA DAGLB DAZAP1 DCAF1 DCBLD2
DCLRE1A DDR1 DDR2 DDX11 DDX17 DDX4 DGCR8 DICER1 DIDO1 DLX5 DMD DMRTA2 DNM1L DNMT1 DOK1 DOT1L DPH1 DSG2 DSTN E2F3 ECSIT EDNRB EEF1E1 EGR2 EHD4
EIF2S2 ELOA EN1 ENPP2 ENTPD5 EP300 EPCAM ERCC1 ERI1 ESPL1 ESR2 ETS1 ETV5 EXT1 EYA1 EZH2 FADS1 FAH FANCL FAS FAT4 FBLIM1 FBXO4 FEN1 FENDRR
FERD3L FERMT1 FGF16 FGF9 FGFR1 FGFR3 FGFRL1 FLG FMR1 FN1 FNDC3B FNTB FOXC1 FOXD3 FOXG1 FOXJ3 FOXM1 FPR2 FSHR FZR1 G3BP1 GABPA GADD45A GADD45GIP1 GAL3ST1
GAP43 GAS6 GATA4 GATA6 GBE1 GCLC GCM1 GDNF GDPD5 GFRA3 GINS1 GINS4 GIPC1 GLI2 GLRX GLRX3 GMNN GNB1 GNL3 GNPNAT1 GPR37L1 GPX1 GRB2 GRHL3 GRM1
GTF2I GUCA2A GYS1 H2AX HAND1 HAT1 HDAC1 HDAC2 HDAC3 HDGFL2 HELLS HGF HIF1A HINT1 HIPK2 HIPK3 HLA-DQB1 HLTF HMGN1 HNF1A HOPX HPRT1 HSD11B2 HSD17B12 HSPA5
HSPB1 HTATIP2 HTR2B HTT HUS1 ID1 ID2 IFNG IFNGR1 IGF2 IGF2BP1 IL17C IL6 IL6R IL6ST INCA1 ING1 INSM1 IP6K2 IRF6 IRS1 ITGA11 ITGB1 ITGB3 ITGB4
JARID2 JDP2 JUN JUND KAT2A KAT8 KCNA5 KDF1 KDM2B KDM4B KDM8 KIF14 KIF18A KIF20B KIF26A KIT KITLG KLF10 KLF5 KLF6 KMT2A KMT2C KRAS KRT16 KRT7
KRT9 KSR1 LARP7 LATS1 LATS2 LHX5 LHX9 LIG1 LIG4 LIMS1 LIN9 LLGL1 LMNA LMNB1 LMNB2 LMX1A LRIG1 LTB4R LUM LZTS1 MAD2L1 MAD2L2 MAGOH MAP2K5 MAP3K7
MAP3K8 MAPK11 MAPK14 MAPK3 MAPT MASTL MAX MCM10 MCM4 MCM8 MCM9 MCPH1 MDC1 MDM2 MDM4 MED1 MED31 METAP2 MGAT3 MIF MIR184 MIR34A MIS18A MKS1 MMP13
MMP14 MORF4L1 MPI MRE11 MTA2 MTOR MTSS1 MTUS1 MUC2 MUS81 MYC MYCN MYF5 MYH11 NACA NBN NCAPG2 NCOA3 NCOA5 NCOA6 NCOR2 NEIL3 NEUROG2 NFAT5 NFE2L2
NFYA NKX2-3 NKX2-5 NKX3-1 NKX3-2 NLRP3 NLRP6 NOA1 NOL3 NONO NOS3 NOTCH2 NPM1 NR1H2 NR1H4 NR1I2 NR2E1 NRF1 NRIP1 NRP2 NTAN1 NTN4 NUPR1 NXF2 OGT
OPRM1 PA2G4 PAK1IP1 PAK2 PAK4 PALB2 PAQR3 PARG PARP1 PATZ1 PAX1 PAX3 PAX6 PAX7 PAXIP1 PDCD1 PDGFRA PDGFRB PDS5B PELO PER2 PGGT1B PGR PHB2 PHC2
PHF14 PHOX2B PIK3C3 PIK3CA PIK3CB PIN1 PIP PKD1 PKD2 PKHD1 PKP3 PLG PLRG1 PML PMP22 POLB POLD1 POMC POMGNT1 POT1 POU3F3 PPARD PPM1D PPP1R13L PPP5C
PRDX1 PRKAB1 PRKCQ PRLR PRMT5 PRMT6 PRNP PROX1 PRPF19 PSEN1 PSMD4 PSME3 PTGES3 PTHLH PTK2 PTP4A2 PTPMT1 PTPN11 PTPN6 PTPRF PTTG1 PURA PXDN PYGO2 RAD50
RAD51 RAD54L2 RAF1 RAG1 RANBP9 RAPGEF2 RASSF9 RB1 RBL1 RBL2 RBM3 RBP4 RBPJ RBX1 RECQL RECQL4 REG1B RELB RET RHEB RICTOR RIF1 RIPPLY3 RNASEH2B RNF128
RNF7 RNF8 ROBO1 RORA RPA1 RPL27A RPL29 RPTOR RRM2B RXRA SALL4 SAV1 SBDS SDC1 SEC61A1 SEL1L SERPINB5 SERPINE2 SERTAD2 SESN2 SETDB1 SGPP1 SH2B3 SHARPIN SHH
SIGIRR SIRT2 SIRT6 SIX1 SKI SKIL SKOR2 SKP2 SLC18A1 SLC20A1 SLC26A2 SLC26A3 SLC27A4 SLC7A11 SMAD3 SMAD4 SMARCA1 SMARCA5 SMARCAL1 SMARCB1 SMARCC2 SMG1 SOD1 SOS1 SOX11
SP2 SPI1 SPTAN1 SPTBN1 SSBP3 STAG1 STAT3 STAT6 STIP1 SULF1 SULF2 SUZ12 TADA3 TAF10 TAF4 TAF4B TAMALIN TARDBP TASP1 TBX20 TBXT TCF3 TCF7L2 TCOF1 TDO2
TERC TERF1 TERT TET1 TGFBR2 TGFBR3 TGIF1 THAP11 THRA TIAM1 TICAM1 TIGAR TIMD4 TJP2 TLN2 TLR2 TLR4 TLR7 TMPO TNF TNFRSF1A TNFRSF9 TNFSF14 TNRC6A TOB1
TOP1MT TOP3A TOPBP1 TP53 TP53BP1 TP53BP2 TP63 TPT1 TPX2 TRAIP TRIM24 TRPV1 TSC22D3 TSG101 TSN TUBB2B TXN TXNRD1 TXNRD2 UBC UBR5 UIMC1 UTF1 VCL VDR
VHL VIPR1 VRK1 WASL WNT2 WNT6 WNT7B XBP1 XRCC6 YBX1 YWHAE YY1 ZBTB16 ZBTB17 ZBTB18 ZBTB7C ZFP36L1 ZGLP1 ZMIZ1 ZNF24 ZNF423 ZNF830 ZPR1
